EEA1 (early endosome antigen 1)
Homo sapiens, ChEA3 tissue library, other lower GI

Content: genes co-expressed with the factor in samples of this tissue

Co-expressed genes (300):
SOAT1, CLIP4, OSTM1, SHOC2, UBASH3B, ZBTB21, FGF2, EOGT, KPNA1, SPART, DIPK1A, MOSPD2, SOCS5, VGLL3, SETDB2, NCOA3, AFF4, CACNA2D1, CDC27, PIK3CA, SLC36A4, SLC49A4, SNTB2, CTBS, SLC30A7,
IFNAR1, IFIT5, JMY, EXOC5, ATP8B4, CFAP97, EIF2AK2, TRAK2, MOB1B, ADAM17, RBMS1, CLIC4, COG6, LYSMD3, PPP2R5E, BLTP3B, POLR2M, MTMR6, ADAM10, GBE1, PIGK, FNIP1, OSGIN2, RB1CC1, STRN,
MAPK6, KLHL9, LTN1, WDR47, ARL8B, ASXL2, ANKRD28, C6orf120, TEAD1, KPNA4, ATP11C, LPCAT2, ZNF449, CLOCK, UBE2D1, MDFIC, MMGT1, CHM, ADAMTS5, PRRG1, KATNAL1, RNF217, WASHC4, BMPR2, CAMSAP2,
C5orf22, NUFIP2, STON1, FHIP2A, RHOQ, SNX25, AFF1, MTMR2, IDE, TMED5, VCPIP1, BPNT2, MAP3K2, HIF1A, PHC3, FKTN, CREBRF, DENND4A, SAMD9, RAP1B, ZNF281, SEL1L, SLC38A2, ADAM9, OSBPL8,
MAN2A1, ANKIB1, FNDC3A, LNPK, MCFD2, SLC30A6, TMX3, EXOC8, MBNL1, ASCC3, DIS3, MIER1, TAF2, AKAP11, PWWP3B, MBTPS2, PRKCI, RNF6, RIN2, DCTN4, CDC73, NIPAL2, ELL2, MYO5A, MOSPD1,
NFAT5, SUCO, BRAF, CCSER2, ZNF654, ACER3, RC3H2, CEP120, DCAF10, RIMOC1, DDX60L, WDFY1, PLEKHA8, MBNL2, GNAQ, BLZF1, RAB8B, NMD3, ZKSCAN8, MANEA, SPIRE1, RHBDD1, CHIC1, TMED8, FYTTD1,
HCFC2, SERINC3, ATP13A3, SLC33A1, GNA13, LYST, INPP4B, RASA2, HTR2B, ATAD1, AP4E1, UBE2W, AZI2, TRPC1, ERO1A, MAP4K5, ERGIC2, FBXL3, ARPP19, WDR44, DDX6, TBC1D15, ATP6V1C1, ZHX1, RNF111,
PAK2, PTPN11, GSK3B, APPBP2, LRCH2, ZBTB33, RAB11FIP2, SEC23IP, SAMD8, SETD7, BNIP2, ERMP1, HSPA13, TRAM1, RASAL2, LATS1, LARP4, CDK17, ATP2B4, STYX, UBXN2B, BRD10, PATE2, BICC1, TMEM106B,
GNPTAB, ATL3, IQGAP1, ZFX, SLK, NCK1, MKLN1, CSGALNACT2, ZEB1, UHMK1, MTMR9, FAM171B, XPOT, ANKRD13C, VIRMA, RECQL, CHD9, PSD3, SOCS4, TRPM7, YOD1, TBC1D23, PRKAA1, IBTK, MAML2,
ROCK2, UBE2D3, VEZT, SLAIN2, ZDBF2, ERBIN, ACTR3, WDR26, ITCH, RB1, SLC9D1, CALM2P2, ZC3H12C, WWC2, PAQR3, FERMT2, TNKS2, TNPO1, PHTF2, RASA1, ZMPSTE24, ZNF25, IL1R1, MAP3K7, ZFC3H1,
HIPK3, ZBTB41, SSR1, RBPJ, GMFB, BROX, PLAA, PCYOX1, MAK16, CRYZP1, PABIR1, DDR2, TBK1, ATXN7, SEPTIN10, IKZF5, UBR1, ANTXR2, SLC7A6, LEPR, ABHD13, EDEM3, MINDY3, DNAJB14, TMEM245,
CACUL1, RIGI, STAM2, TRMT1L, VKORC1L1, CUL4B, CNEP1R1, ASB7, ZSWIM6, DPP8, TJP1, ZNF800, GNAI1, BTBD1, TBCEL, ZXDB, CERT1, DOCK4, PRKACB, RSPRY1, PTPN12, ACAP2, SYNJ1, PRKAR1A, JAK2
